MDA-MB-468
Homo sapiens, Harmonizome dataset Klijn et al., Nat. Biotechnol., 2015 Cell Line Gene CNV Profiles

Set type: cell line
Association: gene-cell line associations by copy number variation of gene across cell lines
Measurement: copy number variation by microarray

High copy number (1637):
FKBP9P1, LOC100133862, POLR1E, FBXO10, GRHPR, ZBTB5, ANO3, MUC15, TMEM200C, MIR3976, ZCCHC7, LOC100505555, FBXL12, ICAM5, ICAM4, UBL5, PIN1, OLFM2, LOC100130458, ZNF846, LIPI, RBM11, TOMM5, C1QA, ABCC13,
SLC5A12, LOC388813, SAMSN1-AS1, SAMSN1, HSPA13, POTED, MIR638, QTRT1, KEAP1, KRI1, DNMT1, ATG4D, SLC44A2, MIR1238, S1PR5, EIF3G, ILF3, CDC37, SHFL, ANGPTL6, MIR1181, CDKN2D, ILF3-DT, P2RY11, PPAN,
PPAN-P2RY11, SNORD105, SNORD105B, AP1M2, PDE4A, COL5A3, RDH8, C3P1, EPHA8, MIR5589, ZNF716, EBLN3P, VSTM2A-OT1, VSTM2A, ICAM1, TYK2, MIR4322, MRPL4, S1PR2, EGFR, EGFR-AS1, ZGLP1, LANCL2, VOPP1, TEX46,
GBA2, CREB3, TLN1, MSMP, RGP1, TPM2, CA9, HTR1D, LUZP1, MIR3115, KDM1A, MIR4419A, FRMPD1, CEP192, SEC61G, ANKRD20A11P, SEH1L, MIR4684, C1QC, C1QB, MELK, ICAM3, RAVER1, FDX2, MIR4253,
LOC441956, MIR3147, PAX5, TMEM8B, NPR2, SPAG8, FAM221B, HINT2, TTC5, CCDC107, SIT1, RMRP, ARHGEF39, METTL15, DNAJC24, DCDC1, C11orf91, IMMP1L, ANKRD30B, RNF38, BBOX1, FIBIN, RAB31, GUSBP10, LOC100287294,
ZNF479, MIR4283-1, LOC100130849, CD59, FBXO3, ROCK1P1, MIR3156-2, LOC100134256, HNRNPR, LOC401357, POTEC, CXADRP3, OR11H4, OR11H6, TESK1, MIR4667, CD72, OR13J1, PTPN2, HRCT1, SPAAR, GLIPR2, CCIN, CLTA, GNE,
SNORA15, SUMF2, PHKG1, CHCHD2, ID3, NUPR2, E2F2, ATP8B5P, USP14, THOC1, LOC100289196, RUNX3, DKFZp434L192, LOC100653233, LOC650226, CYP4F35P, ZNF436, CCT6A, ASAP3, LOC727896, LPIN2, EIF3M, CCDC73, DEPDC7, RUSC2,
QSER1, UNC13B, NDUFV2, ZNF436-AS1, CIMIP2B, TCEA3, DLGAP1, TCP11L1, MDS2, DLGAP1-AS2, DLGAP1-AS1, RALBP1, ANKRD12, PPP4R1, TWSG1, MIR610, KIF18A, NIPAL3, LOC284632, PSPH, NIPSNAP2, LOC100506985, MRPS17, CLIC4, IL22RA1,
KIAA1549L, IFNLR1, DLGAP1-AS3, MYOM1, NCMAP, ZNF713, SEPTIN14, EMILIN2, SRRM1, MYL12A, LINC00470, LOC100505592, TGIF1, LINC00294, STPG1, GRHL3, RCAN3AS, RCAN3, PRRG4, MIR4425, MYL12B, SLC22A16, CD44, BDNF-AS, DDO,
LOC100507144, ST6GALNAC5, ELP4, LINC01590, APIP, MIR1343, PDHX, DLGAP1-AS5, CSTF3, SLC1A2, L3MBTL4, C6orf163, NDC80, SMCHD1, LCA5, CBX3P2, IRAK1BP1, LOC283194, MPEG1, DTX4, HMGN3, HMGN3-AS1, PHIP, LOC221122, TRAF3IP2,
STX5, RAB3IL1, FADS3, LOC100422737, LOC399886, METTL4, LRRC38, QRSL1, RTN4IP1, FAM111B, FAM111A, LYRM4, LOC100506851, GLYATL1, ANKRD20A5P, LOC100287413, MIR3691, CD82, RECK, RASAL3, MIR587, TP53I11, PSMG4, AKAP8L, WIZ,
MIR1470, AKAP8, MS4A4A, CRYBG1, NHSL1-AS1, LITATS1, HMGB4, CSMD2-AS1, ZC3H12A, FADS2, FUT9, TAL1, CHST1, MS4A6A, SSRP1, CNOT12, MS4A4E, GMDS, DAGLA, MIR3144, FARS2, EPHA10, CCN6, PPP1R3G, NEGR1,
EPHB2, GNL2, DNALI1, RSPO1, SLC22A23, OR10Q1, BPHL, OR10W1, MYRF, TMEM258, FEN1, FADS1, MIR611, MIR1908, LAMA4, MS4A13, MS4A12, BRD4, GABRA1, TUBB2B, GJB4, OR4D10, OR4D11, APCDD1, RNU2-1,
WDR74, RNU2-2, FOXE3, GJB5, OR9I1, OR6Q1, BEST1, HDDC2, TTC39A, MS4A6E, CRY2, PXDC1, SLC22A6, GLYATL2, MS4A2, GLYAT, EPHX3, GABRB2, DAB1, OR1S1, OR1S2, OR9Q2, OR9Q1, OR4D6, EBF1,
SFPQ, ZFP91-CNTF, ZFP91, LPXN, ALX4, FTH1, LOC399900, RNF217, APLNR, LOC100507336, SHB, GABRA6, CDYL, PEX16, LARGE2, FREY1, MIR378H, GEMIN5, FAXDC2, CNOT8, UCA1, INTS11, FAM229B, TUBE1, LOC100507194,
MAPK8IP1, GJB3, SNHG1, SNORD30, SNORD31, SLC3A2, SNORD22, SNORD25, SNORD27, SNORD26, SNORD29, SNORD28, RNF217-AS1, GJA4, CDCA8, TPM4, PAX6, INCENP, SNIP1, MRPL22, RIPK1, TUBB2A, TMEM53, SLC25A51, LINC00307,
CLDN8, LGALS12, AIRIM, OR10H1, MS4A1, MIR552, FOXD2, FOXD2-AS1, PLAAT4, P2RX3, MIR4255, CHRM1, LARP1, SLC35C1, MYRF-AS1, LOC100129473, ACAP3, CTB-174D11.1, LOC100507384, PUSL1, TMX2-CTNND1, SELENOH, BTBD18, CTNND1, CYP4F2,
ARMH1, TMX2, MS4A5, CLDN17, DSCR8, ZMYM1, PHF21A, SYT13, GPX7, SLC22A8, LOC285768, RUNX1, MIR218-2, LRRC55, OR5B2, MFAP3, ZDHHC5, OR5B21, OR5B12, MED19, CNTF, GMDS-DT, SLC22A10, OR5B17, OR10H5,
NEGR1-IT1, DLGAP3, H2BC5, CYP4F24P, RNF11, LRP8, TAS1R3, CPTP, INSYN2B, EXOC2, H4C3, H2AC6, H1-6, H2BC4, H1-4, MIR5581, MEAF6, YPEL4, SLC43A3, PGLYRP2, CLP1, TRMT10B, DCAF10, FAM217A, KRTAP26-1,
KRTAP24-1, KRTAP25-1, CPT2, MS4A7, MTF1, HSPA7, FCGR3B, MS4A14, HUS1B, TEX56P, EXOSC3, B3GALT6, YRDC, MANEAL, ECI2, UBE2J2, LOC100507506, PLAAT3, SDF4, MIR3976HG, LOC100507521, C1QTNF12, TPD52L1, PLAAT2, MIR5683,
PRG3, KIF4B, SLC43A1, DSCR4, BMP6, LINC01187, LINC02716, TXNDC5, RTN4RL2, SLC22A25, CYP4A11, CYP4Z2P, ZRANB2-DT, H2BC6, F13A1, H1-2, SLC22A24, H4C2, H4C1, H3C2, H2AC4, PLAAT5, H3C1, CYP4B1, H3C3,
H2BC3, H1-1, OR5B3, OR5A2, OR5AN1, C8B, HFE, LINC00853, PDZK1IP1, CCNB1IP1, SMTNL1, RAVER2, INPP5B, PRG2, TIAM1, H4C5, LOC653160, H4C4, H3C4, H2BC7, H2AC7, TMEM35B, UBE2L6, SCNN1D, MIR130A,
EPS15, PAX6-AS1, ZMYM6, KRTAP27-1, KRTAP23-1, MAGOH, CZIB, LOC100507564, EXT2, CACHD1, MIR1303, TNFRSF4, FOXF2, C1orf122, OR5A1, C8A, CREB3L1, CDKN2C, DTNBP1, LINC00160, C1orf185, LOC100129033, SMIM12, ARHGAP18, LINC01426,
FAF1, KU-MEL-3, FLJ43763, PRP4K, MIR378E, LOC100133106, RUNX1-IT1, H4C9, H2AC11, H2BC12, H2AC12, MIR3143, TNFRSF18, PRSS16, MX2, TTLL10, BOD1, LINC00661, LOC285593, RNF223, PNPLA1, LRRC7, TIMM10, MIR3659, LOC285629,
CYP4Z1, KCNE1, ATPAF1, FAM3B, CYP4X1, CYP4F11, STIL, USP24, RREB1, LINC01343, MIR4421, H2BC8, DMRTA2, MIR186, ZRANB2, MIR4645, SERPINB9P1, LOC100653247, KRTAP11-1, ZRANB2-AS1, CYP4A22, GMPR, SHISAL2A, MIR155, MRPL39,
MIR155HG, LINC00515, SF3A3, CXCL17, DSCR10, SLC22A9, LOC100506403, LINC00310, SERPING1, FOXQ1, ACCS, CYP4F22, MKNK1, EVA1C, ALKBH3, MOB3C, SEC14L1P1, TEX38, KCNE2, LINC00320, LINC00905, H2BC11, SERPINB1, ZNF253, LOC100129461,
PAK1IP1, MKNK1-AS1, HSD17B12, ALKBH3-AS1, SMIM11, CYP4F8, FOXC1, FSHB, ARL14EP, CMPK1, COA7, ZNF682, BACE2, MIR4639, MYLIP, KRTAP8-1, DNAJC6, PHACTR1, ROR1, MIR802, BNIP5, LY86-AS1, H2AC8, PTGER3, JARID2,
JAK1, H3C6, ZNF506, LINC00663, EHF, KRTAP7-1, MIR4760, KNCN, ZNF90, POM121L2, TTLL10-AS1, HMMR, SSR1, EFCAB14-AS1, PLPP3, FOXI1, FHL3, LOC388820, CAGE1, MIR3141, IRF4, ATOSB, KCNJ15, MX1, NOTCH3,
DUSP22, ZNF93, FLOT1, MAT2B, IER3, KRTAP19-8, RPP40, GABRP, API5, EFCAB14, TMEM14C, CASP14, TTC17, LOC100506379, RCAN1, PCSK9, PAXBP1, H4C13, H3C11, H1-5, H4C12, H2BC15, H2AC16, H2AC15, EPCIP-AS1,
EPCIP, H4C11, CYP4F3, CCHCR1, LINC00317, SERPINB9, PIN1P1, CLIC6, NFIA, KCNJ6, PLAC4, TRIM38, LOC100507634, OR1I1, OLIG3, C1orf159, TMEM14B, PGM1, PSORS1C2, UTP11, SETD4, C6orf52, NUDCD2, MPPED2, CCNG1,
LINC01140, KCNA4, SNRNP48, POU3F1, HTATSF1P2, LINC01342, GCNT2P1, RIOK1, LEPROT, DSCAM-IT1, MAK, LOC100506675, SYDE1, HACL2, MIR429, MIR200A, MIR200B, LOC100130357, GNG12-AS1, DMBX1, FAAHP1, LOC100270746, LOC100287160, MIR4794, TRIM27,
LOC285627, OR10H4, ELOVL2, TCF19, HUNK, SERPINB6, NRN1, LINC01011, WRNIP1, DIRAS3, NQO2, SNORD45A, RABGGTB, SNORD45C, SNORD45B, HNRNPKP3, ACADM, IL12B, MIR4540, PSORS1C1, OR2H1, ACCSL, H3C10, H2BC13, H2BC14,
H2AC13, H2AC14, UBLCP1, ZNF311, MIR4476, CDSN, PRDM15, MAS1L, ATAT1, BRPF3, LOC401242, DYRK1A, C6orf136, CAP2, TMEM61, BSND, FAM8A1, HIVEP3, ZNF136, MIR4422, ZNF625, ZNF625-ZNF20, GFOD1, LINC00240, MYORG,
WT1, RNU5D-1, RNU5F-1, LOC285626, ZNF486, FGGY, EFCAB7, H3C12, C1orf87, DLEU2L, ITGB3BP, GCNT2, DSP, FYB2, NUP153, PRKAA2, MRPS18B, RBM24, PAXBP1-AS1, SYNJ1, RNF145, ZNF20, CAPRIN1, CFAP298, MIR129-2,
LOC100506207, MIR670HG, GUSBP2, ATXN1, LRIG2, SCAND3, ZNF14, GPX5, RPE65, RCN1, GCM2, TBC1D7, SPMIP6, MIR3197, ELOVL2-AS1, H4C7, H4C6, H3C7, LINC01600, POU5F1, LINC01015, SYCP2L, H1-3, TEKTL1, CYP2J2,
SH3GLB1, PSORS1C3, OR10C1, HOOK1, ZNF844, ZNF763, ZNF878, ZNF433, ZNF700, ZNF69, LURAP1, LINC00323, WT1-AS, SLC35D1, C11orf96, TRIM31, FAM50B, BLOC1S5-TXNDC5, H2BC17, ZNF788P, SNORD46, KIF2C, SNORD55, SNORD38B, SNORD38A,
RPS8, BEST4, H2AC17, MSH4, POMGNT1, HULC, MUCL3, OR2B2, EIF2B3, CCN1, PPP1R10, PLK3, DYNLT4, LINC00158, BTBD19, MYLK4, LOC100131289, POLR1HASP, LINC01012, HLA-J, TSPAN1, C1orf141, PTCH2, H2BC9, ABCA4,
H3C8, MIR670, H2BC10, ODF2L, TRIM26, GPX6, BEND5, SMIM13, SLC44A3, ASB17, MAGI3, LINC00466, MIR4475, VPS26C, OR11A1, NAT10, HCG27, ABTB2, CD83, OGFRL1, H4C8, ERVFRD-1, CLCA3P, ALG6, STMND1,
WLS, SLC16A1, GADD45A, AKR7A2P1, PIK3R3, ADGRL4, MIR4759, RNF39, UBD, SLC1A6, OR7C2, ABCF1, MIER1, MAST2, MIR877, TFAP2A, TFAP2A-AS1, SLC35B3, SLC16A1-AS1, IFTAP, MCOLN2, COLEC12, MCOLN3, LEPR, GTF2H4,
LINC00159, JARID2-AS1, BLOC1S5, LINC00518, LMO4, LOC729970, LINC00322, HLA-B, TMPRSS2, HIVEP1, ADAMTS5, SIK1, LINC01364, ADTRP, VARS2, CNN3, FAM219A, LOC643441, RWDD3, HCG9, LY86, NKAPL, MUC21, MIR5689, PDE4B,
NEDD9, C21orf91, SERBP1, C21orf91-OT1, LMO2, PPP1R11, POLR1H, LINC01548, BTN1A1, HCG11, GNG12, LOC100129138, RIPK4, CAT, LINC00114, HMGN4, RBM15, LINC03147, TCP10L, CLCA2, LOC100506431, ALG14, SLIT3, SNORD21, SOX4,
SLC16A4, TM2D1, GABBR1, LOC285819, FLJ41733, BTN2A1, VN1R10P, CLCA4, OR4C6, MIR30C2, MIR30A, RPL5, MIR1262, EEF1E1-BLOC1S5, PIGK, LINC00472, FOXD3, IFNAR2, IL10RB-DT, OR2H2, ETS2, SNORD32B, BTN3A3, SFTA2, IFI44L,
RPF1, GNG5, FLJ31662, TOB2P1, ZSCAN9, PTGFR, PSG3, HLA-L, ZSCAN26, DNAI1, IL12RB2, PRL, CNTFR, DDR1, MIR378G, LGR4, GIPC2, PCP4, ZNF491, ZNF440, ZNF441, ZNF439, ENHO, SLC17A4, SLC17A1,
ZKSCAN4, TRIM15, MIR4640, BMP8A, OR12D2, KIRREL3, SNORA66, DCTN3, RPP25L, CNTFR-AS1, ARID3C, OR2B6, DIPK1A, SIGMAR1, LOC730098, GALT, CCL27, IL11RA, LOC440600, HCG22, CLCA1, PGBD1, EEF1E1, MIR1270, HEMK2,
LINC00161, DEK, ST6GALNAC3, PRR3, IL23R, ELF5, MIRLET7C, MIR99A, IL10RB, ZKSCAN8, ZKSCAN8P1, TLCD4-RWDD3, MGC27382, DNASE2B, CCL19, TRIM39-RPP21, CDC14A, SAMD13, IFITM4P, OR12D3, CASC15, MIR4711, SLC17A3, CXADR, PPIEL,
ZNF101, HCG18, RPP21, TRIM39, EDN1, GPR88, B3GALT5, PIP5K1P1, ZNF204P, PSG8, SLC17A2, MOG, BDNF, OR14J1, ADAMTS1, BTN2A2, ABT1, RTCA-AS1, SSX2IP, BTN2A3P, BTN3A1, ZNF322, ZNF391, CCDC34, MACF1,
RAG1, SCARNA27, RAG2, LAMTOR5, DEPDC1, TGFBR3, MIR4423, DNAI3, TRIM10, SIRT5, MIR3973, LOC100129636, OR2W1, OR2B3, RANBP9, NOL7, TLCD4, TMEM170B, CEACAM1, DDAH1, CEACAM8, PABPC4, EDN2, H2BC1, H2AC1,
IGSF5, H2AC2P, ZNF826P, RNF182, MUC22, ERICH4, PIGO, FANCG, STOML2, ZNHIT6, TRIM40, PSMG1, VCP, FOXO6, CHODL, PATJ, ZSCAN12, OR5V1, C6orf15, PRKACB, KDM1B, UOX, IFI44, PARP2, HLA-F,
ZSCAN23, OR2J2, BTN3A2, PTBP2, ZSCAN16, ZSCAN16-AS1, ZSCAN12P1, CARMIL1, OR2J3, LINC01555, ZNF165, PRR5L, ZNF823, MICB, INKA2, HLA-F-AS1, LDLRAD3, GPLD1, SPATA1, CTBS, SYDE2, KANK4, SPATA31G1, TMPRSS15, MCUR1,
H2BP1, ZFP57, FCGR1BP, LINC00113, SPATA31F1, LOC100132240, LOC100506257, UBE2U, DNAI4, MIR553, HSP90B3P, DCDC2, KCNA3, CDC7, RUMY2, SPATA31F2P, MIR3156-3, ALDH5A1, RTCA, BTG3, DYNLT5, INKA2-AS1, DDX20, GNL1, KCNC4,
MIR548A1, SNORA55, COL24A1, C1orf52, RNF144B, LOC646626, TEX101, LOC100129046, BCL10, MIR137, MIR2682, LOC400867, BCAR3, LOC644669, LINC00111, CCL21, PSG1, WDR77, OVGP1, C1orf162, ATP5PB, SCMH1, NRSN1, KAAG1, MBOAT1,
PROK1, MAP3K7CL, RAP1A, MIR99AHG, TEP1, MRS2, ZSCAN31, SNX7, ZKSCAN3, SCGN, E2F3, HEYL, PHTF1, CD177, HLA-DQA2, HCG4, ATP1A1-AS1, LOC554223, RRAGC, GJA9, MYCBP, GJA9-MYCBP, CD2, MICA, LIN7C,
MIR3116-2, MIR3116-1, TRAF6, LYPD3, KYAT3, RBMXL1, HLA-DPA1, SGIP1, TNFRSF21, MIR137HG, PLPPR5, PKN2, PHLDB3, SLC6A17, NOTCH2, PSG7, ADORA3, PHF24, GTF2B, ZNF184, TREML3P, PGBP, INSL5, HLA-DQB2, DNAJB5,
FOXJ3, CYYR1, TREML4, MIR3135B, VANGL1, ETV7, MIR760, TPMT, HIPK3, LINC00479, LINC00112, MAB21L3, KIF13A, TTLL7, GUCA2A, GUCA2B, L1TD1, KCNA10, RPPH1, MIR125B2, CYMP, WARS2, AKIRIN1, NDUFS5, CEACAM5,
PRG1, HCP5, KIRREL3-AS2, PSG10P, PSG4, CDC5L, PSG5, HAO2, DPYD-AS1, ATP1A1, CDKAL1, LRIF1, CEACAM7, NHLRC1, MIR4642, RHBDL2, NBAT1, ETHE1, LOC100129620, PSG6, DNTTIP2, AARS2, DRC5, MIR3117, MIR3167,
KIRREL3-AS3, RSBN1, TRIM44, HLA-C, ZNF44, CSTF3-DT, GBP3, MTF2, DPH5, CASQ2, GCLM, PLAUR, F3, KCNA2, ABCD3, LINC00314, LOC100289650, PTGFRN, LINC01160, TSPAN2, PLPPR4, CMAHP, LOC100131564, DR1, HSD3B2,
OLFML3, CEACAM21, OXCT2, TRIT1, BMP8B, PPIE, LINC02873, DVL1, ADAM30, CEACAM4, GPR61, ZNF575, KIAA0319, SYPL2, ATXN7L2, PSMA5, LRRC8D, CYB561D1, CD53, SNORD14E, SNORD14D, SNORD14C, HSPA8, HLA-G, CADM4,
NT5C1A, MIR320B1, CEPT1, DRAM2, ZNF428, SRRM5, ZNF576, TMED5, IRGQ, XRCC1, PINLYP, CTPS1, ARHGAP29, SLFNL1, TREML5P, LINC01549, SLFNL1-AS1, SLC22A15, PSG11, OR4K14, FJX1, LRRC8C-DT, DENND2D, CHI3L2, APP,
LINC03040, HLA-E, PALMD, SORT1, MIR548X, LRRC8B, MDGA1, PAMR1, CHIA, CD101, COMMD9, GEMIN8P4, ZNF326, TREM1, AP4B1-AS1, LOC100506459, S1PR1, HCG26, BCL2L15, SPAG17, PTPN22, AP4B1, HIPK1, DCLRE1B, MYBPHL,
KCNIP1, WDR3, PSG2, CIMAP3, MYCL, FLJ45825, MIR4462, IGSF3, HDGFL1, REG4, CHIAP2, CCDC18, SPATS1, SNORD126, TSHB, SYT6, AMIGO1, GRIK1-AS1, ZNF230, RIMS3, RIPOR2, ZNF202, LAMA1, GBP7, GBP4,
CD58, MIR548AC, TRIM45, LOC100505940, MIR942, SENCR, OR4S2, LINC01512, FNBP1L, TTF2, APEX1, OSGEP, NRGN, NHLH2, VSIG2, KLHL33, BTBD9-AS1, ESAM, MSANTD2, LOC100130428, LOC100507283, LYPD5, GBP5, GBP1P1, GBP6,
ID4, PIP4P1, ELAPOR1, PRMT6, GDAP2, GNAI3, LRRC8C, NFYC, LOC100506885, LOC729987, NBPF7P, PSRC1, ZNF45, PSG9, GMNN, C6orf62, SORL1, PCAT19, OR4K17, GBP2, OR2S2, HSD3BP4, LOC341056, GBP1, ACOT13,
LOC284344, SMAP2, ZNF155, CLMP, PTPRM, FCGR2C, NFYC-AS1, MIMS1, RNMT, LOC100507431, OR4N5, MIR30C1, HPCAL4, SNX19, ZNF283, CFAP276, SIAE, SMG9, IRGC, STRIP1, VTCN1, UBL4B, ALX3, AHCYL1, AMPD2,
GSTM4, KCNN4, GNAT2, MIR197, LOC338667, FLI1, PNP, SPA17, OR4K13, MIR30E, ZNF404, LOC100505715, CAP1, OR4L1, LRRC30, KCNJ5-AS1, KCNJ5, CSF1, OR11G2, HSD3B1, FYRD1, TENT5C, RLF, MIR4526, BSX,
SLC25A24, CELSR2, UBASH3B, KBTBD3, HLA-DQA1, LOC100509457, GSTM2, AASDHPPT, BRWD1, OR4K15, TAF8, TEX12, IL18, OR6X1, PANX3, LDLRAD4, ZNF235, KCNQ4, NBPF4, LOC400768, PRPF38B, SCN2B, TDP2, PPT1, MC5R,
SCARNA2, ZNF697, ZNF112, HLA-DQB1, MC2R, TMEM167B, NBPF6, ZNF221, COL9A2, ETS1, LINC00622, ZFP69B
